# protein transport (GO:0015031)

Organism: Saccharomyces cerevisiae
Source: YeastEnrichr library GO Biological Process 2018
Set type: genes annotated to a Gene Ontology biological process

Genes (66):
ALY1, ALY2, APM4, ARF1, ARF2, ARF3, ARL1, ARL3, ART5, BTN2, COF1, COP1, CSR1, CSR2, CUR1, DRS2, ERP1, ERP2, ERP3, ERP4, ERP5, ERP6, ERV25, GCS1, GYP1,
GYP5, GYP6, GYP7, IMH1, MDR1, MSB3, MSB4, NUP2, PDR17, PEP8, PGA2, PGA3, RIM8, ROD1, RSP5, SAR1, SEC14, SEC17, SEC18, SEC4, SED5, SSO1, SSO2, SYN8, SYS1,
TLG1, TLG2, VPS17, VPS21, VPS24, VPS29, VPS74, YHR022C, YPT10, YPT11, YPT31, YPT32, YPT52, YPT53, YRB1, YRB2
